Gene set: Top 500 down genes for SARS-CoV-2 infection in Rhesus macaques at Group 1 dose in PBMCs at 1 DPI from GSE156701
Species: Homo sapiens
Database: Enrichr library COVID-19 Related Gene Sets 2021
Study: GSE156701
Set type: gene sets from coronavirus studies: infection signatures, host interactors and screen hits
Resource: https://maayanlab.cloud/covid19/

Genes (454):
ABCG2, ABI2, ACAD10, ACVR2B, ADAMTS10, ADO, ADRB1, AGGF1, AGL, AHR, AIG1, AKAP1, AKT2, ALDH1L2, ALG11, ALG14, ALG6, AMD1, AMDHD1, AMER1, AMPD2, ANAPC10, ANKH, ANP32B, APIP,
ARB2A, ARHGAP19, ARL14EP, ARL6IP1, ARL8A, ARPP19, ARVCF, ASIP, ATF1, ATF7IP, ATM, ATOSA, AXIN1, BBC3, BICD1, BIRC3, BIRC6, BNIP3, BTBD2, BTBD8, BTG1, CA8, CAMK4, CAMSAP1, CAPS,
CASD1, CCDC106, CD160, CD2, CD24, CD3G, CD84, CDADC1, CDC37L1, CDK6, CDKN3, CDYL, CENPE, CENPK, CEP112, CEP68, CHIC1, CHML, CHUK, CKAP2, CLDN7, CLYBL, CMSS1, CNEP1R1, CNNM3,
COCH, COG1, COIL, COL18A1, COX20, CPSF6, CRB3, CSGALNACT2, CSNK2A2, CTNNBIP1, DAGLA, DAZAP1, DBT, DCHS1, DENND6B, DEPDC5, DIMT1, DIS3, DLST, DNAJC24, DNASE2B, DPP8, DUSP8, DVL1, DYNLT3,
DYRK2, ECD, EDARADD, EEIG2, EFNB1, EID2B, EIF3L, ELF2, ELK4, ELOVL5, EMD, EOGT, EPDR1, EPM2AIP1, ERCC3, ERCC5, ERI1, EXD2, EXTL2, EZH1, FAR1, FBXO3, FBXO30, FCHO2, FER1L5,
FITM2, FKBP14, FOXD1, FOXO3, FOXRED2, FRA10AC1, FRG1, FYTTD1, G2E3, G3BP2, GCAT, GDF11, GID4, GJA9, GJB3, GLRX2, GLT8D2, GNPDA2, GOLPH3L, GPBP1L1, GPR183, GSK3A, GTF3C2, GTPBP10, HAS3,
HDAC9, HDC, HEBP2, HID1, HOXA1, HSPA13, HSPA14, HYPK, ICOS, IER3IP1, IGFBP2, IKZF5, IL17RB, IL23A, IL7R, INO80B, IPO5, IPO7, IRS2, ITGA1, ITM2A, IVD, KBTBD8, KCNG2, KCNQ5,
KIF14, KIF5C, KIFAP3, KLF12, KLF15, KLF7, KLHDC10, KLHL24, KLRB1, KPNA3, KRIT1, LCORL, LETMD1, LGALSL, LIN7C, LIPN, LMO7, LRCH1, LRRN1, LSM3, LYRM7, LYSET, LZTFL1, MAFF, MALT1,
MAP2K4, MAP2K7, MAP3K6, MAPKAPK5, MATR3, MBTPS1, MCM8, MCPH1, MECP2, METTL13, METTL23, MEX3A, MGME1, MKNK2, MPHOSPH6, MRPL43, MSL2, MTA1, MTCP1, MTFR1, MTIF2, MTMR12, MTMR2, MTRF1L, MTX3,
MVK, NAA38, NAA40, NABP2, NANP, NBEA, NDST1, NDUFAF4, NEB, NFKBID, NIPA1, NMD3, NOP14, NPDC1, NR1D1, NR1D2, NSA2, NUFIP2, NUP43, OTUD3, PABPC4, PAFAH1B2, PAFAH2, PALB2, PDCD4,
PDE5A, PDZD8, PEA15, PEX3, PGBD1, PGM3, PHF2, PHOSPHO1, PIBF1, PIGP, PITPNM3, PKNOX1, PLEKHA1, PLK2, PLK4, PMS1, POGLUT1, POLR1E, POLR3F, PPARA, PPIG, PPP2R3A, PPWD1, PRDM12, PRKACB,
PRKCI, PSMD14, PTBP2, PTPN13, PTPN22, PTPN4, PXK, PYGO2, RABEPK, RAD1, RARB, RAVER2, RBBP4, RBL2, RBM12B, RBMX, RCAN1, RCAN3, RCN1, RECQL, RFX8, RHOQ, RNF125, RNF168, RNF38,
RPL22, RPL30, RPS13, RPS26, RPS6KA4, RPS8, RRAS2, RRM2B, RTKN2, SAP25, SCAMP1, SCFD2, SCML1, SEC61A2, SENP5, SERBP1, SERPINB8, SET, SGMS2, SH2D1A, SIL1, SKIL, SLAIN2, SLC16A11, SLC16A7,
SLC25A43, SLC25A53, SLC27A5, SLC29A2, SLC31A1, SLC4A7, SLC61A1, SMG1, SNAPC4, SNX13, SOCS2, SOCS4, SPICE1, SPIN3, SPRED1, SRGAP3, SSH1, ST7, STK11, STRIP1, STRN, STXBP6, SUGP2, SUPT3H, SURF6,
SUZ12, SYTL2, TAB2, TACR2, TBC1D17, TBPL1, TCF3, TCTN1, TEX2, TFAM, THAP5, THBS3, THEM4, TIGD3, TIMM21, TMEM120B, TMEM126B, TMEM129, TMEM41B, TMEM50B, TOB1, TPPP3, TRAF3, TRAK1, TRAPPC6B,
TRAT1, TRIM2, TRIM33, TRIM52, TRIM65, TRNT1, TSNAX, TSPYL5, TSTD3P, TTC12, TTK, TTPAL, TUBB4A, TYW2, TYW5, UBA2, UFSP2, UNC119B, USP13, USP27X, USP28, USP46, UTP15, VAMP1, VEGFA,
VPS13C, VSIG8, VWA5B2, WDR70, WNT5A, WWOX, YAF2, YWHAE, ZBED6, ZBTB18, ZBTB21, ZBTB44, ZDBF2, ZDHHC2, ZDHHC6, ZDHHC9, ZHX3, ZKSCAN8, ZMYM1, ZMYM6, ZMYND8, ZNF146, ZNF175, ZNF226, ZNF260,
ZNF280D, ZNF284, ZNF304, ZNF318, ZNF32, ZNF324, ZNF34, ZNF347, ZNF397, ZNF398, ZNF420, ZNF460, ZNF490, ZNF550, ZNF558, ZNF569, ZNF576, ZNF584, ZNF585A, ZNF595, ZNF605, ZNF615, ZNF678, ZNF780A, ZNF786,
ZNF791, ZNF836, ZSCAN5A, ZSWIM7
